brain glioblastoma multiforme
Xenopus tropicalis, Alliance of Genome Resources disease annotations

A brain glioma that has material basis in abnormally proliferating cells derives from glial cells, has symptom seizure, headaches, nausea and vomiting, memory loss, changes to personality, mood or concentration; and localized neurological problems.

Identifier: DOID:3073
Synonyms: brain glioblastoma; glioblastoma multiforme of brain
Parent terms: is a brain glioma; is a glioblastoma
Evidence codes: IEA electronic annotation

Associated genes (5):
- sufu (SUFU negative regulator of hedgehog signaling): marker via orthology, IEA based on SUFU (Hsa), Sufu (Rno)
- lrrc32 (leucine rich repeat containing 32, gene 1): implicated via orthology, IEA based on LRRC32 (Hsa)
- eef2 (eukaryotic translation elongation factor 2, gene 1): marker via orthology, IEA based on EEF2 (Hsa)
- ncam1 (neural cell adhesion molecule 1): marker via orthology, IEA based on NCAM1 (Hsa)
- eef2.2 (eukaryotic translation elongation factor 2, gene 2): marker via orthology, IEA based on EEF2 (Hsa)
